PADI2 (peptidyl arginine deiminase 2) (part 5 of 5)
Homo sapiens, GTRD 20.06

Method: at least one ChIP-seq meta-cluster of the factor in the promoter, -1000 to +100 bp from the transcription start site

Bound genes, continued:
EIF3D, LINC02347, ITPRIPL2, ENSG00000219881, ZKSCAN3, AC100830.3, LINC01391, ENSG00000257415, BLOC1S2, AL390728.6, MIS12, CEP83-DT, LOC100967223, RPL36P8, KCNH8, RANBP2, ENSG00000251435, ANKRD13B, GALNT2, ZNF226, AKAP13, ENSG00000243300, C1orf198, ENSG00000239465, FAH,
OR7A19P, CDC20B, AC016405.2, AP006219.1, PITX1-AS1, SHD, AMOTL1, ENSG00000255163, CCPG1, CNTNAP2, LCE1A, MARCHF10, LINC00706, EIF2AP4, NPTN, STXBP3, ENSG00000231304, AC026202.3, TAF9B, LOC124904686, AC009686.2, ABHD2, ZFHX3-AS1, ENDOU, SRGAP3,
WFDC12, CWC15, ENSG00000255838, ENSG00000281641, LINC01352, RPA2, SETX, TMEM68, ENSG00000214051, AKR1C3, ENSG00000253049, UQCR11, RNU6-179P, TNNC2, SENP1, CR936218.2, ENSG00000269681, ZMYND11, LOC100422013, PA2G4, SLC6A20, ENSG00000224110, KLF8, RAB22A, OR4A18P,
PLPBP, RNU4ATAC15P, ENSG00000227685, AL135787.1, ZFPM2, EXO1, ENSG00000219491, SNRPD3, WDR19, CYYR1-AS1, OR7E18P, EIF1AX, B3GALNT2, UBL5, PUM1, ENSG00000257803, GANC, PAK4, SPIRE1, ENSG00000279065, FRS3, FKRP, ALG2, LOC124900637, RNF13,
CHCHD10, SUPT6H, AC005920.1, GGCX, GFOD2, ENSG00000267561, BCAS4, LINC02728, AIDA, GRTP1-AS1, ENSG00000253798, HSD17B4, CAPZB, GUSB, MUSK, AC087284.1, ZPLD2P, SNORD109B, MIR7851, ENSG00000255093, CNR1, GH1, ENSG00000253348, AC135012.2, AC116337.3,
PDZK1, MSH3, ENSG00000253100, ZMAT3, HAL, ENSG00000214976, ARHGAP29-AS1, AC087752.3, LOC105373352, FAM89B, MYO5B, MTSS1, LINC02844, OR56A5, TCF24, MYO10, LINC02022, MFSD2A, PRIM1, PPFIBP2, GARIN2, ENSG00000283179, ETF1, MAP2K5, STK32A,
NELFCD, H1-5, SIRT3, MDM4, RN7SL176P, TCTN2, SNORA53, CD99, TRPC7-AS1, ENSG00000242326, COPZ2, LEF1, ENSG00000259515, ENSG00000261821, SMDT1, TTC7B, ENSG00000250684, TRAPPC13, LIG4, ENSG00000235683, METTL22, AC011472.3, ENSG00000249808, SPOUT1, LOC105369306,
PRIM2, ZNF84, SAXO1, LINC03107, ATXN8OS, ENSG00000220908, ENSG00000274235, GPX5, PLA2G4C, ZNF512B, ENSG00000236790, C10orf90, RN7SL756P, DNAH14, TRIM17, FGF14, DDX1, DAAM1, CHST11, ENSG00000280225, AF001550.1, ENSG00000197943, ENSG00000274823, FNTB, AC010719.1,
NDUFAF1, ENSG00000255666, BCKDHA, CENPN, HTATIP2, PCDH17, RAC1P9, AS3MT, DYNLRB1, PYY2, AC006027.1, KAT5, ANKFN1, MIR4706, H2BP9, ENSG00000238029, AC068790.4, RN7SKP117, HRGP1, LYST-AS1, AC073912.2, TUBA1C, TBC1D12, CCL13, ENSG00000215158,
MTARC1, HTRA4, ENSG00000278319, LOC124900473, ENSG00000279785, C2CD2L, ZFHX4, KRT32, CEP250, ENSG00000283149, FXYD4, NTRK3, MISO1, MIR100HG, AC012103.1, SLCO3A1, PHOSPHO1, BAG6, ENSG00000272556, IL11RA, IGHV3-63, HDAC5, AC022447.2, SPOCK1, PLPPR1,
ENSG00000250519, AP001062.2, FAR2, LIMCH1, ENAHP1, FGD6, RPS17P13, ENSG00000267140, ENSG00000258581, AFDN, USP32, SFR1, RNU7-103P, MLST8, MMS19, LDAF1, AC037450.1, ENSG00000229220, MBNL1, ENSG00000279410, MIR6833, SLC9D1, ENSG00000255239, TAGLN3, AL139317.3,
ENSG00000213721, DONSON, RBMX2P1, ENSG00000278638, BLK, FAM153CP, ENSG00000230339, ENSG00000213157, SLC12A6, MLXIP, SCARNA4, CDHR2, RPL32P4, MROH3P, ENSG00000260812, ENSG00000237888, OR51Q1, STX2, KRT31, AC078929.1, ENSG00000242152, METTL21AP1, ENSG00000249844, PTPRC, ENSG00000253913,
ENSG00000256763, ENSG00000239218, ENSG00000226160, ADAM10, AL031283.3, ENSG00000242537, LSAMP, ENSG00000259356, TMCC1, RNU4-90P, ARL14EP-DT, RPS13, AC099524.1, PSMB3P2, SOSTDC1, GATA2, AC004801.5, COL6A4P1, LAG3, FBXO4, NDFIP1, LOC101928733, ENSG00000233183, GGN, PDE8A,
AC104664.1, PGF, ENSG00000235186, ARL1, COLGALT2, ENSG00000236246, ENSG00000108516, GCM1, PIGN, AC005899.8, RNF167, TRPC6P5, CLIC1, VPS13C, ENSG00000234713, CCDC59, ENSG00000253760, AC073508.3, SPON2, FRRS1L, LINC02248, MAPK3, ENSG00000226570, CPNE4, ENSG00000224566,
KCNMA1-AS2, ABHD1, ZNF83, MIR3147HG, DAG1, ENSG00000256209, PDE4D, LINC01180, LMNA, LINC02540, TCL1A, ENSG00000224447, BRD4, LINC02404, CATIP, CANT1, AC025423.1, ENSG00000258813, FGR, SEC14L2, MPZ, OPRK1, CYP2C18, EPHA10, GJA5,
GCN1, LOC105372295, RBM12B, ENSG00000266076, SLC60A2P1, RN7SL307P, ENSG00000274817, DDX10, PIP5K1B, ENSG00000220734, MTHFD2, PTTG3P, STX4, ENSG00000230161, RNU7-19P, MGAT4B, FLVCR2, LRRC41, RBMS2, OR6Q1, MAJIN, JAML, PRSS16, PEG10, ENSG00000280231,
AC079352.1, CSGALNACT1, GMCL1P2, NCF1, PRPH2, VEPH1, ENSG00000280270, CASP3P1, GOLGA6A, LOC124904687, ZWINT, RNU6-1228P, MGST3, ENSG00000279448, AC087362.2, AP4B1, SHMT2, ZNF445, ENSG00000236928, TCFL5, SNX4, LINC02105, AC010969.2, MARK3, ENSG00000250564,
MLF1, OR4B2P, OAZ3, PELI2, GIPC2, NME4, ENSG00000217862, NDUFB11P1, PIAS2, LOC124900320, AMHR2, ENSG00000230258, FAHD2A, TIGD7, FAM222B, SCAANT1, RPL31P14, AC005618.3, MERTK, RNF34, RAB8B, MTRF1LP1, NELL2, LOC100420540, CCL8,
ATP13A2, SNRNP27, MIR4484, ELAC2, CCDC73, CFAP298, PCED1A, NEB, PEA15-AS1, DENND5B, NUTM1, ZNF276, ENSG00000259953, CACNA2D3, USP10, SORL1, PRRG4, CEP70, PTGFRN, ENSG00000279746, MIR5192, RIPOR2, DUX4L34, OR7E29P, KIAA0232,
RNPS1, ZNF572, ENSG00000228055, NFE2, SLC35A1, MAML3, RNU6-1279P, CCL19, LINC00640, DDX19A, SPTA1, PARP1, OIP5-AS1, ZFYVE21, NRAV, NOXA1, AL365356.1, ENSG00000213786, DMBT1L1, MUC12-AS1, RNU6-1206P, ENSG00000234136, RNU6-1267P, KLK13, DAB2,
RNU6-900P, TMEM179B, AL359397.1, NACAP8, POT1, PPOX, RN7SKP7, FBXL8, ENSG00000237360, LINC02145, AC104411.1, ENSG00000277427, TTC14-DT, PPCDC, BTN3A1, LOC105375743, AC025031.3, DDX60L, LOC105379030, PLEKHF1, EEF1D, GALC, EGLN3, ITGA3, ENSG00000250848,
TMEM87A, HSDL2, MX2, ENSG00000258854, ENSG00000253698, RPSAP16, HIF3A, ENSG00000257839, CCT5, PRKAB1-AS1, ENSG00000229046, NCK1, TNS2, AL133342.1, HSPE1P27, GIT1, ATP13A5, HLA-DPB1, AC016556.1, ENSG00000230661, ATP1A4, PLEKHH3, AC016877.3, P2RY1, DAOA-AS1,
ZBTB6, RAB11A, MIR1266, ENSG00000232610, HLA-DPA1, CKS1B, GLB1, PLXNC1, ENSG00000278487, TMEM217, ZNF343, DPYS, ECI1-AS1, ENSG00000149557, TSPAN14, AC087627.1, BICDL2, LINC02439, NDUFC1, ENSG00000202260, PRRG1, GET4, AC005288.1, ADRM1, ENSG00000230807,
CCDC39-AS1, STRN3, ENSG00000219273, ENSG00000250349, ENSG00000223948, MIR4477B, FZR1, ENSG00000278408, RUFY2, AFF1, ENSG00000267779, ENSG00000272274, ENSG00000233962, ENSG00000177738, SKIL, RPL23AP8, MIR449C, LETR1, ENSG00000232809, ENSG00000280245, AC004160.1, ENSG00000270495, ABHD12B, ENSG00000224365, ENSG00000253712,
ENSG00000226419, LOC105372107, ENSG00000282870, ITGA11, RNA5SP263, LRRC75A, CCDC30, ENSG00000237612, ENSG00000266416, IDH2, TPT1P5, RSKR, TGFB3, SCMH1, PPP1R16B, MIR2115, USF2, RPL36AP26, ZFP30, ENSG00000230823, BRD9, SCGB1D4, RNU6-858P, RTF1, FDPS,
FAXDC2, BNIP3P26, ENSG00000249819, TMCC1-DT, QRSL1P3, RN7SL88P, AC103702.1, SDCCAG8, PRSS38, ALDH1L1-AS2, SERP2, ARPP21, MIR6863, SIPA1L1, LOC101927708, SNCG, RAB7B, TTBK1, TINAGL1, ENSG00000257343, NOTCH4, SEC61G-DT, SLC22A8, ENSG00000278708, GOSR2,
SMC6, HSPD1P7, HOXA2, ARL6IP1, ENSG00000259370, ARFGEF2, VSIG10, AC005332.2, ENSG00000258537, SNUPN, LINC02304, EIF4A1P4, C9orf43, SIRT1, ENSG00000214041, ZNF239, DUX4L18, CUL5, ENSG00000279251, RN7SKP234, TPP1, HAUS6, AF131215.2, ZNF200, XKR4-AS1,
ENSG00000261702, AC090692.1, C1orf159, PNLIPRP2, RN7SL828P, NOC3L, OLFM1, ARHGEF15, LINC02727, FLII, CEP164, IQGAP2, SMIM36, ACTL6A, FLAD1, ENSG00000257360, TBC1D28, AC089984.1, CCNT1, EIF3EP4, DUTP6, TPST2P1, ENSG00000230555, AC010223.1, SLC39A11,
ADARB2, ENSG00000230053, RPSAP33, TCAF1, LINC02947, PTPRE, EAF1, NKAPD1, AC008083.2, ANKFY1, KLHL2, OLFM2, ANKRD44, DNAJC18, DOK7, LINC01410, NRG3, ENSG00000279739, PLPPR5-AS1, CCT6A, ENSG00000258380, ENSG00000259316, AL606970.1, ENSG00000227440, HDLBP,
FHL2, SH2D2A, TMEM132D-AS2, PKMYT1, BCAN-AS2, ADGRG5, ZNF740, POLR2G, ENSG00000215004, ABCG1, VENTXP1, ENSG00000230244, ENSG00000256393, ENSG00000267881, RN7SKP289, NACAP10, RWDD2B, OR2B2, BABAM2, AKT1, STARD3, DHRS11, RPL13P14, ENSG00000255642, DNER,
SFT2D2, PTGER2, REP15, ECH1, H2AL3, PRSS22, RPL7L1P2, LINC01446, PRDM15, HNF4A-AS1, BDH1, MTCL1, ALKBH1, ENSG00000237352, PYROXD1, ENSG00000253477, ZSCAN29, GRIN2C, ENSG00000227416, ENSG00000223012, ENSG00000260184, MIR1303, RNA5SP488, BTBD18, MIR6085,
AZI2, ENSG00000239602, MIR4780, ENSG00000229122, TOPBP1, AP001442.1, JADE1, SNX9, PTX3, TACC3, ENSG00000228312, DZANK1, AP000345.2, GPAT4, GMNC, BTD, SUMF2, AC007652.1, AC073896.4, RAPGEF4, TMIGD3, CHRNA6, ENSG00000220660, ENSG00000216307, ACVR1,
RPL30P9, PPA2, AC024267.6, ENSG00000251107, SELENOW, CLSTN3, RN7SL445P, ENSG00000235297, ZNF883, BFSP2-AS1, CNTRL, RN7SL285P, FMO9P, AL160271.2, ENSG00000249738, GSX1, MME, AC009812.1, RRP1B, RAC3, RB1CC1, ENSG00000233381, WDR27, KLKB1, MINDY4,
SMC4, NTMT1, PTPRA, QTGAL, FRG1FP, NCOA2, TMEM121B, TARBP1, TBC1D30, ENSG00000266282, SMAD4, CYP2E1, MECOM, MAML1, UBAP2, AC062004.1, ENSG00000246250, MGAT4EP, TTLL7-IT1, LVRN, RFKP3, FOXR1, DGKA, RN7SKP100, FGFR3P4,
ZNF26, TRIM15, MRPL13, NOTCH2, MIR125B1, ENSG00000257342, MAPKAPK5, FOXG1, RNU7-73P, AC010761.4, ENSG00000222439, LINC02622, KRT8P37, LOC101929308, PLCH1, LOC105377329, LINC01518, NRP1, GJD2-DT, RNU6-627P, ZNF23, MIR4299, COX15, AC010551.2, MIR130AHG,
AC008147.1, AL080317.1, AC023389.1, AC013644.1, SVOP, FAT2, CTSB, NHP2, ENSG00000233590, PRKG1-AS1, SERPINF1, LDC1P, PRKACB, TLK2, CRHBP, KRT73-AS1, PRRC1, PTDSS1, USP32P1, NLRP4, ENSG00000253111, OAT, PRRC2A, ENSG00000270712, ENSG00000221571,
ENSG00000152926, ENSG00000232970, RASSF8, JPT1, ENSG00000274813, ZNF439, ENSG00000257503, STK17A, ENSG00000223908, ARF6, ENSG00000238061, LINC00578, ENSG00000234614, ANKRD62, CCNL1, TTI1, ENSG00000230911, ENSG00000279277, MUS81, UCK2, RTN1, LOC105375233, AL158152.2, U2SURP-AS1, ENSG00000251735,
AC068025.1, MPPED2, RPH3A, RNU6-539P, TRPM6, RAB5C, PYCARD-AS1, AC007342.5, ENSG00000224761, ZP2, EP300, ENSG00000243721, ATG7, RECQL, WSPAR, ENSG00000269028, RASGRP1, GBP1, RNU6-1300P, MTDHP4, WIPF1, MIR4291, ENSG00000232457, TOGARAM1, CEP57,
AC022893.2, RARRES2P10, CCAR2, ATP2B2, WFDC5, ENSG00000254114, CTSH, MRPS22, EEF1B2P2, S100B, MAPK8IP1, ENSG00000280675, DDX27, ENSG00000261635, PDCD7, PEA15, MIR8059, DHRS7C, SMG1, MIR4296, GPN2, MAST1, SH3YL1, TRIM29, FCRLB,
PDXK, NEK6, MIRLET7E, NDFIP2, PLEKHG7, ELF3, ENSG00000280212, OLIG1, FAM149DP, DDX49, LINC02818, PSMG4, ENSG00000279048, CARHSP1, SRCIN1, ENSG00000271063, AL583856.2, ST6GALNAC6-1, HTR3D, FER1L4, PGGHG, AC073842.1, HAPLN1, PDE4C, PEDS1,
ENSG00000270917, ENSG00000225920, AP002812.2, AC060234.3, ENSG00000272989, RCBTB1, SKP1, ENSG00000255121, ENSG00000253683, SNRPF, OR10AF1P, NMT1, NCKAP5, WSCD2, GATAD2B, ENSG00000262730, TECPR1, LDHAL6B, MCUB, NEK2, ENSG00000282995, EXOSC10, SNORA47, RN7SL865P, TTLL11,
AC131274.4, LOC124903372, CD1C, ENSG00000261680, ENSG00000213904, SLC35E1, ENSG00000282097, ENSG00000277143, COL14A1, KLHL6, PLXNA2, TGDS, CD46, E2F7, GRIK1, MRFAP1, ACOT13, EGFR, RHOQ, ACOT9, MYBL1, PUS7L, MKS1, TMEM64, AC008154.1,
SHFL, ENSG00000267691, ZDHHC22, CAPRIN1, ZNF763, TENM2, CDYL-AS1, MIR7843, PCLO, ZNF75A, LCE2D, OR5A1, CADPS, LINC01891, SREBF1, ENSG00000167807, ITSN1, PCDHGA12, TARS3, CYP26A1, PTPRT-AS1, TMEM183AP5, CC2D1B, HPS4, AC079313.2,
ERMARD, XPO4, GSTO1, MIR4765, ENSG00000228952, ENSG00000226693, AC103996.3, ENSG00000264148, XPO5, DUSP22, ENSG00000227540, SLC35A2, TRMT5, TRIM6, AEN, SLC24A5, LOC101928952, CA3, CEP290, CHRNA4, HMGA1, ENSG00000233848, ENSG00000246982, ENSG00000232265, RNU6-701P,
MBOAT2, NEUROD4, FLJ33534, SYSRN, ITGB5, MIX23, ENSG00000278953, ST13P12, AVIL, PI4KA, ENSG00000230482, SCML2, WDR53, RIOK1, AC087379.2, ENSG00000236944, CUL7, CELF2, P2RX4, RNU6-733P, SLC30A2, ENSG00000279691, ENSG00000203363, SAR1B, HBS1L,
MARVELD2, ENSG00000236146, DEPDC4, RBBP4P2, GNRHR2, RPL31P2, RNU2-35P, H3P32, LINC01858, DDX5, CAB39P1, KIF2B, PDCD6, DALRD3, PHC2, C15orf61, TBC1D23, AL137246.2, ARL14EP, CWF19L2, USP49, ID2-AS1, ISCU, ZFHX4-AS1, ENSG00000218868,
COL13A1, GRIA4, AMZ2P1, C9orf85, RPL31P23, TSHZ1, ENSG00000240477, RNASEH2C, SEMA3E, RBM24, NPAT, ZMAT2, AC022778.1, Z98885.3, MEF2C-AS2, ENSG00000257302, DUSP10, ENSG00000253391, GOLM1, LOC100421386, OGG1, LPCAT1, RPL14P1, FAM20A, SPAG7,
CDK5R2, RPL13A, EDEM3, KCND3-IT1, ENSG00000182722, TRPM7, FKBP9P1, ENSG00000228366, CHD3, HK1, MAPKBP1, ENSG00000219575, OPN3, ZNF606-AS1, CAMK2G, HIVEP3, ENSG00000270682, CHADL, PARP4P3, NHLRC4, LOC100288590, ATP6V1G1P2, LOC105374235, GLOD4, TYRO3,
ENSG00000224302, ENSG00000272383, LOC100128373, AL358176.4, ENSG00000230438, HIGD1B, PRSS51, OXR1, MIR6074, CELP, ENSG00000249026, MARK3P1, CACNA1D, NXPE4, NPR3, ENSG00000230658, ENSG00000260342, HMGA2-AS1, ZNF471, ENSG00000280048, TCF7, RPL13P, FRG1-DT, LINC02181, GLS2,
AC002553.1, SNAP25, CNTN1, ENSG00000236493, LIN7A, MUC6, ACSL6, RBM19, ABCB10, PUF60, TMEM50B, CRELD2, MGAT1, DPP7, SMAD9, AGFG1, ENSG00000228081, ENSG00000259475, ENSG00000227973, PLCD1, VSTM2A, LOC124904983, MIR4659A, KC877392.1, ENSG00000255995,
ENSG00000271586, GABRP, DCAF6, SERPING1, ENSG00000273654, RBFOX3, AC009145.2, OR4F13P, PANK1, IGF2BP2-AS1, RPL21P110, CIITA, VPS8, ENSG00000263312, ENSG00000231228, ENSG00000214889, ZNF844, ENSG00000213620, ENSG00000259650, CLK2, ELMOD1, APOB, ENSG00000252839, KCNK2, LINC00926,
AP3S1P1, MIA3, ZNF213, WIF1, ENSG00000255330, ENSG00000253341, LRP8, AC087749.2, ACTB, HTRA3, KRTAP1-4, NACAP5, ZFAND4, GUCY1B2, RBM22, ZNF621, ZBTB1, ARHGAP44-AS1, ENSG00000262879, EVX1, AC005041.3, WWP2, MYO1A, PLAU, ENSG00000237389,
MINDY3, STRADA, AGAP2, HSD17B3, JAZF1, ARHGAP26, CNIH3, CDC14B, AC093591.2, YARS1, WAS, AC104819.3, XPR1, RITA1, CSF3R, SARDH, ENSG00000234267, RBMS3, ENSG00000280160, ENSG00000246851, WDR54, ENSG00000203413, SLC16A10, ENSG00000258971, SYN1,
AP003555.2, ENSG00000261333, TMC2, NARF, ZGPAT, AL645608.1, GJC1, ABCB5, ENSG00000205464, SCRIB, CHRNA3, ICAM2, RPS19BP1, CRHR2, AC009269.5, AC084211.1, FAT3, CPN1, RFKP2, ARMH4, SSR3, ELK4, HSP90B1, RAB40B, CACUL1,
CHIT1, LRRC37A6P, GOLGA2P5, JHY, LSM12, TMEM268, KLHL25P1, LOC105375861, LEFTY2, CLMN, XPO1, UBE2L5, ENSG00000258012, ENSG00000278650, MKRN3, CORO2B, DGKD, NSMCE2, CALCOCO2, DMXL2, XPOTP1, ENSG00000249747, CENPCP1, INTS8, PEX39,
BEAN1, AHCYP7, ENSG00000237169, AL021807.1, RNU1-84P, RAF1, ENSG00000271267, PBK, AL034548.1, ENSG00000215177, LOC101928596, RNU6-1057P, COA6-AS1, LIN7C, AL136307.1, AP000553.2, ITM2BP1, ENSG00000229886, PLEKHG2, AC133634.1, IFIT5, MROH6, ENSG00000223797, ITGB8-AS1, IL40,
LINC01904, DDB1, SPACA6, C8orf33, ENSG00000268975, SLC8A3, SYNGR3, AL513523.4, HORMAD2, NOVA1-DT, TRAPPC2, SESTD1, AL603962.1, ZBTB10, BCL10, BAG3, AC107294.1, TMCC3, ZSCAN30, POLR1A, CHAT, HABP2, LAPTM4B, RPS4XP1, CYFIP2,
ENSG00000231222, SDC2, RIPOR1, XRN1, COX11, RNF182, RNU4-77P, KDM1A, CERS3, LOC105376412, ENSG00000159247, ENSG00000237982, AC009041.1, KRTAP9-1, ENSG00000252139, RNF10, FUS, ACTR3-AS1, JMJD1C, DHX30, ABAT, RN7SKP80, NOVA2, VAMP3, AC096642.1,
RNU6-144P, AC004817.2, AP003501.1, RN7SL464P, ENSG00000241592, TNIP1, AMOTL2, AC092376.1, AL451049.1, ALDH4A1, ENSG00000218749, IGHJ2, SBSN, TMEM26, NUDT7, MIR34AHG, ENSG00000228816, AC022367.1, ENSG00000255000, TBC1D15, ENSG00000258917, ENSG00000224807, AC032011.1, TAC3, GTSF1,
MYLK, TIALD, RBFADN, CPD, RNA5SP494, ZNF347, TUT4, TMC7, SHF, TCTN1, AC084781.1, AC009063.1, VMA12, ENSG00000257359, POLR1HASP, ADAMTS5, MGA, LOC102723944, KCTD7, MLEC, DNASE1, ZFYVE16, ZCCHC2, WDR81, LINC00560,
EXOSC8, WDR37, ENSG00000246334, ZDHHC3, AC122138.1, ST13P9, AC008083.4, GPANK1, PFKM, WWTR1-AS1, ENSG00000266048, COPZ1, CUL3, AL080251.1, ENSG00000271240, UBAC1, PLEKHM1, AC008121.3, RNU6-418P, SNAP29, CSRNP2, CASD1, RAD9A, LOC124904882, NUP160,
RPL3P9, CCDC38, ENSG00000261199, ANKS3, ENSG00000230535, MIR1269B, ASAP3, ARCN1, PHEX, ENSG00000250816, LOC100420127, CRYBG1, ENSG00000227509, RAB3C, AIM2, POLR2D, AC011374.2, ENSG00000213530, LINC01298, RN7SKP85, GPBAR1, WDR73, ENSG00000260082, KIRREL3-AS3, RPLP1,
CYTH3, LOC124900425, AC055822.1, SPACA9, GAS2L2, AC005225.3, OR5BS1, AC010198.1, ENSG00000258582, BTAF1, WIPI2, KAT7, ENSG00000223825, MFSD11, LOC101927269, MSH5, OR5C1, ENSG00000267441, KCNMB2, ENSG00000214347, TXNDC15, PCLAF, ENSG00000232897, AC034195.1, RASGRF2,
RALA, ITIH5, R3HDML-AS1, DPP9, GS1-24F4.2, ENSG00000221961, ACTL8, ENSG00000232944, DNM2, LRPPRC, KRT8P5, JDP2, AL137009.1, LPAR1, SPPL2B, SAFB2, NUDCD2, ZNF714, ENSG00000244039, ENSG00000242602, ENSG00000217408, ENPP7P4, LOC124901582, RPL23A, ENSG00000231027,
IRF7, ENSG00000237786, RXYLT1-AS1, ASS1P13, CTPS1, PLAAT1, MTMR3, NACA4P, PRELID2, ZSCAN31, PLA2G10P1, TTLL5, RAB11FIP4, HSPA5-DT, SMIM2-AS1, POGLUT3, ARFIP2, RNU6-1056P, ENSG00000271022, MROH5, IGHJ1, GPM6B, ENSG00000232022, LIN9, LRRK1,
SENP2, ENSG00000258033, ENSG00000223716, DOCK7, MYOT, ENSG00000263096, CMYA5, POLR3K, PIAS4, ENSG00000251196, AC011120.1, THAP12P3, ENSG00000249743, PIAS1, AC025178.1, COL6A2, ENSG00000239281, ENSG00000254192, GGA2, CABP1-DT, AK2, ZNF300, ENSG00000238262, GCNT2, RNU6-160P,
ANLN, STK36, COMMD5, LINC01280, AQP11, ENSG00000280340, CERT1, C1orf232, IGHJ2P, SBK3, MED13L, NACA2, ASAP2, RNU6-609P, RNU6-422P, UBXN8, ENSG00000272693, SMARCE1, LOC441179, CIMIP2C, PLPP4, MIR8052, RPL23AP41, LDLRAD4, AC098934.4,
COG3, TXNRD1, AC010776.3, AC007099.2, AC079949.1, LOC102724479, ENSG00000229694, ENSG00000250409, ENSG00000258737, BASP1, ENSG00000259100, RPS16P2, SMG7-AS1, MRPS27, IL9RP2, RBM33, ZNF84-DT, MIR184, ANKRD13D, LINC00708, ETV4, ENSG00000229016, TAGLN2P2, SACK1A-AS1, HOOK2,
MARK2P18, TIMD4, AOAH, IGHV2-5, CAMSAP2, ATP5MC2, RIOK2, ENSG00000256108, ENSG00000227711, ATP5PDP1, SNX30-DT, MIR4277, AC245519.2, LINC00607, MRRF, RNU6-696P, LOC124903387, LARP7, CDNF, GNAS-AS1, ENSG00000237643, RNU6-1018P, RBCK1, AC068389.1, REC114,
UBE2V2, RMND5B, ENSG00000236942, ENSG00000266561, AIG1P1, AQP4, ADCYAP1, ENSG00000261419, AC009152.1, ENSG00000253869, ENSG00000253553, DENND1A, PTCD2, PTPN12, MIR6830, BMAL1, PRR7, ENSG00000260317, ENSG00000270008, ENSG00000258793, HTD2, SCARNA18B, OBSCN, ENSG00000223575, TMEM106A,
ADAMTS7, KCNS3, RRP8, WDR91, ENSG00000237938, AC019209.3, TRAK1, RNA5SP425, KCND3, CLASRP, LINC01500, SPOCK2, ALG11, AP000697.1, YTHDF1P1, ABCE1P1, ENSG00000226036, IGHVII-60-1, POLR1H, RNU6-1244P, KIAA0319L, CCDC192, AP001432.1, DCTN4, AC025766.1,
ENSG00000215317, YWHAEP7, AC091489.1, TPP2, MIA2-AS1, PPP2R2B-IT1, RPS29P22, ABCB1, AL645608.2, ENSG00000270427, FCRL6, ENSG00000244712, ENSG00000248160, CHD4, OR4D5, NECTIN3, SF3A2, HAUS1, ANP32A, ENSG00000215197, PLCG1, STRAP, LINC01036, SMYD3, ATAD1,
SLIRP-OT1, PLAAT5, ENSG00000225670, CLNS1A, BRIX1P1, ENSG00000199883, RPGR, ENSG00000229325, WDR62, AC090125.1, OS9, SECTM1, NR4A1, ZBTB7C, STAG1, RANBP3, ENSG00000245910, MPC2, PPP1R9A-AS1, ENSG00000187536, DNAJB6P4, ENSG00000256826, RN7SL39P, AL138995.1, ENSG00000233109,
DHX32, C8orf34-AS1, AAAS, UBE2N, EFEMP1, HMGA2, SOX2, GUCY1A2, FBXO3, ENSG00000277553, LRP1-AS, ENSG00000226038, DNAH8, HCLS1, TTR, CPNE9, LOC124901196, MAP4K5, DYNC1H1, MIR7-2, CPT1A, ENSG00000224851, SIMC1, ENSG00000254590, DNM1L,
AC099753.1, CLPTM1L, GDE1, SLC35B1, ENSG00000216813, ENSG00000228801, BMERB1, IL20RB, COL8A2, ENSG00000235238, TSPEAR-AS1, NDUFB4P12, ENSG00000283452, PSD, GLB1L3, MIR3922, GFM2, ENSG00000232824, AC015917.2, EEF1A1, PROX2, LOC100131425, USF3, ENSG00000254465, TFR2,
TRIM46, SET, TMEM44, TMEM114, KCNK1, AL592078.1, LCT-AS1, TCEANC, LOC124906685, AC005837.4, EBF1, VIM-AS1, CLIP2, AL355810.1, AL451067.1, TBL1XR1, BUD23, GPR33, RNA5SP292, C1orf105, RGS7, ADCY10, TRIDDENT, IFIT1, SYT17,
DCBLD1, RPF2, ENSG00000232354, AC008906.2, UBR4, USP8, FRG1HP, POLR2H, RNA5SP377, BNC2, MYOF, ENSG00000265469, CFAP44, WHAMM, CACNG6, AC099518.2, ENSG00000230690, PREX2, ENSG00000258754, CACNG5, AC016813.1, OR7E47P, AC106795.2, CABP4, SNORD4A,
AC018521.4, AC012668.2, ARL8BP1, DOK4, ENSG00000254616, PGAP2, PRDX2, YY1AP1, SLC2A13, ENSG00000227755, FNTA, POFUT1, FIS1, MRE11, DCTN2, RPS13P7, ENSG00000264874, ENSG00000206168, P4HA3-AS1, DHFR2, GSTA4, AC060234.1, AL353593.1, THG1L, RNVU1-1,
TLE5, ENSG00000259869, ENSG00000249081, SLC5A1, TM4SF19, PGA3, INHBE, TGFB1I1, LOC100422526, BMP1, PADI2, RNU6-1213P, PAN2, AL138686.1, PAFAH1B1, AL583804.1, TBC1D25, MIR548XHG, RAB29, LOC124900283, ENSG00000257169, LARGE1-AS1, AC023908.1, SYMPK, NECTIN4,
RNA5SP190, DHX38, KCNC3, DEFB121, RBM25, AL354979.1, ENSG00000255207, OBSL1, MEGF11, GRIA1, DLG1, LINC01720, ENSG00000237398, ENSG00000232947, EIF3M, CACNB1, SNORA50D, PPFIA3, URB2, LINC00662, B3GALNT1, ENSG00000244358, XPO6, RN7SL615P, MRPL47,
CFAP300, AC006441.3, AC004522.3, ENSG00000233594, WDR48, MIR1207, GTF2A1L, ENSG00000189423, AMD1P1, PLXND1, LOC105374042, ENSG00000214743, CPN2, TFRC, NQO2-AS1, RAI14, TCF21, LRSAM1, AC012181.1, GYG1, GON4L, RN7SL840P, THBS1, CCDC62, RNF14,
C4orf36, CFAP95, RPL21P18, LINC03041, ENSG00000229840, DNAH11, ENSG00000272660, ENSG00000254935, NPC1, TLE3, SNX27, TARS2, RPL21P107, LOC100130748, SAFB, SMYD1, ENSG00000251838, PARP6, RN7SL757P, SPRY1, AAR2, ANKUB1, ZFAND6, GPT, RPL36AL,
AC007663.4, PSD4, SYT16, WWP1, LOC124900239, PSMD10, SPMIP9, AC109992.2, AC243547.2, VRK3, LRRN4, AC012038.1, LINC03057, TSPAN11, H3C12, ENSG00000241228, ENSG00000213549, MCM8, UBA52, AC007448.3, KNTC1, LINC00671, CEP83, ENSG00000223679, MYL5,
RNU6-1023P, ENSG00000258359, AC034102.7, AC104794.5, GPR135, MUC13, AC092941.2, ZNNT1, LMAN2L, SMCO4, TXNIP, SKIC8, ANAPC13, SELENBP1, KCNJ2, ENSG00000235363, MRPL46, AL358115.1, KIF27, CS, ZMYND10, COX17, ENSG00000218261, AGGF1P7, AL365295.1,
ENSG00000232879, DHX9, TBX20, SNORD115-5, ETS2, TRMT1L, AF111167.1, IGHV3-23, PHACTR3, ADAMTSL1, LOC105374901, RESP18, MYO9A, LAMC1, MR1, EVC, CCL2, AC008875.1, ENSG00000179038, ENSG00000278773, RPS26P45, ENSG00000269540, AL592402.1, DGKZ, RN7SL453P,
LOC124904114, LOC100422225, TUBB2B, KRTAP10-9, HLA-B, ENSG00000224352, SLC23A2, TUBGCP4, SCAMP2, SDK1-AS1, ENSG00000256262, HEIH, GMPSP1, AC010273.3, POLE2, TNS3, RNA5SP481, ENSG00000275015, NPSR1, PPIAP49, RNF126P1, SVIL, CCR5, MYNN, TDRD10,
RNA5SP185, MIR5688, LINC01962, DBR1, TMEM108, PARP15, FXYD5, ZBTB4, SNORA15, FSTL5, SLC46A1, AL358933.1, MICAL2, ENSG00000217786, LOC124904522, LINC00261, S1PR1, AL158032.2, PDSS1, ARHGAP33, GUSBP5, HIST1H3B, HIBADH, KRTDAP, ENSG00000254183,
NIPAL2, ENSG00000234871, ENSG00000264689, ENSG00000261226, FBLL1, AL807752.2, FBXL20, MIR4327, FBXW5, TRIM32, RUBCN, ENSG00000258995, ANKS1B, OR11M1P, MCM10, ENSG00000263345, ENSG00000259577, MIR3936HG, ERN1, CTSA, MIR4733, PIK3CB, CD72, FAM135B, ENSG00000249098,
RAPGEF3, AC024257.4, SESN3, MIR3197, AC022167.2, CYP2U1, ENSG00000249516, LINC01520, RNU6-171P, AC005899.1, PHLDA3, RGS19, UCHL5, MED15, MAP3K1, GTPBP6, EIF4A1P12, KRABD1, NLRC5, ENSG00000241026, DNAJB13, ENSG00000244286, BPHL, PELO-AS1, LOC100505782,
ENSG00000259570, ENSG00000270110, ARL14, ENSG00000253966, AL122125.1, SNORA68, SLC25A51P2, RPSAP13, ENSG00000253945, PRPS1L1, RGCC, LRRC27, METAP1, KRTAP5-11, CRYBG3, RNU6-645P, MYO18A, TIPE3, TEN1, LINC01898, WHRN, AC093249.2, ENSG00000224187, DAB2IP, ADGRL3,
HAS2-AS1, USP36, ENSG00000262400, TLE4, DAPK2, EPB42, ZNF620, ENSG00000226558, GPR21, RPS3AP4, TPRKBP2, NOPCHAP1, LOC124902828, KCNT1, MIR4733HG, LCE1B, ENSG00000259296, RPS3AP46, DLGAP5, RNU4-86P, RIMS2, MIR3150A, SUSD4, ENSG00000261831, ENPP7,
CACNA2D4, TMOD4, ENSG00000225712, FBXO9, TRPM1, PDE2A, NEDD4, RAD51-AS1, ENSG00000226301, MIR4672, TMCO6, ENSG00000271938, ENSG00000234477, HOXA9, AL358394.1, PRR11, RARRES2P5, MAVS, CNOT7, ENSG00000254929, LOC100421122, DNAJC11, DMP1-AS1, H2AC2P, GALP,
ATP1A1-AS1, FZD9, ENSG00000229161, DCUN1D3, LOC645482, LINC00351, GCSAML, GSN, LOC100420011, DIP2A, DIABLO, LANCL2, MTDHP3, MRAP-AS1, ENSG00000219159, DEFB123, DFFA, KDM2B, FADS2, PRKAA1, RNU6-143P, TTPA, SCARA5, MON2, ENSG00000258802,
ENSG00000267980, BHMT2, SKOR1, CCNG1, ZNF587, ZC3H12D, ENSG00000257666, ATP1A2, ENSG00000268163, ENSG00000224786, JAKMIP2, CCDC81, MARF1, TTC13, ENSG00000213328, BNIP3P10, CPEB1, KIF20A, PANK3P1, ZNF540, EIF4B, ENSG00000254027, CNDP2, ISM2, ARPC1BP1,
ADPRHL1, RNU7-21P, CALB2, PROX1-AS1, HSD17B2, ENSG00000258665, RPL7P1, LINC02682, RNASE1, RASSF2, ENSG00000261220, MORC2, REV1, ENSG00000234838, LHPP, C17orf75, ATG2B, CEP112, LCE2B, MAST4, CHCHD7, SDHAP2, FAM114A2, DUTP3, MAP3K20-AS1,
LAMC1-AS1, CEP164P1, SERTAD4, TJAP1, SERPINA1, H2BP3, RNU4-83P, MIR6801, SMARCC2, TBX2, LIG3, H2AC6, DNAAF5, GAPDHP51, TIMMDC1, SNX13, ENSG00000268685, ENSG00000230294, TM4SF1, QTMAN, AP003096.1, ENSG00000237126, DRD1, DZIP1L, UBTF,
MED9, FANCM, FNDC1, DDC, RNA5SP260, RN7SKP144, DHODH, MARCHF6, ZP3, LINC00933, SF3B3, BCL9, ENGASE, LYRM1, MYG1, COA8, ZMYM6, CRISPLD2, CEBPD, ENSG00000279649, NATD1, ENSG00000257539, LOC124901189, NRBP1, ATP2A3,
AC020611.2, TYW2, LINC02744, ENSG00000259781, CRH, SGO1, ENSG00000244743, ENSG00000278865, AC012213.4, RN7SKP94, ENSG00000259239, MAPKAPK5-AS1, LINC01686, ZC3H14, ENSG00000179362, NR2F6, PHKA2, AL135902.2, ASTE1, LOC107986453, AC125603.1, WDR25, DDN, ENSG00000271075, ERICH5,
ATP8B4, ENSG00000248949, ENSG00000250574, HMGB3P6, CSF1R, DBNDD2, CTSE, CR1L, ENSG00000239736, SCGB2B2, CYP4F33P, SMAP1, MUC19, ENSG00000279497, LOC105372430, MMACHCP1, EI24, ZNF106, LINC00574, ENSG00000273137, ENSG00000171714, RHOBTB3, ENSG00000213344, ENSG00000277288, RPS12P25,
ENSG00000216781, ENSG00000241879, CCDC13-AS1, ENSG00000259086, CALM3, ENSG00000275033, OVOS2P, ENSG00000223745, RPL35A, TEKT5, SNORD32A, STYXL2, ENSG00000232783, IL31RA, AL390195.1, TMEM101, S100A7, GPR12, MIR589, AC090517.2, AL136090.1, SIRT4, RAB2A, LAMA3, AC112907.3,
NLRX1, YWHAZ, ENSG00000251571, ENSG00000252352, ACSM3, AP000821.1, CCT6P2, ENSG00000230910, GPR150, NUDT16L2P, AC092920.1, ITGAM, SLC6A5, MARK4, DNAJC3, MYL11, ENSG00000232518, ENSG00000251549, B3GNT4, ENSG00000221184, GNPTAB, TFIP11, NEBL, GPX6, TPM3,
AC026356.2, AC114781.2, SUCLA2, ENSG00000228293, ENSG00000257924, PGA5, ENSG00000231302, ENSG00000270560, AC103876.1, SPATS2L, MAP2K5-DT, LINC01849, ENSG00000260657, ENSG00000186047, AC006055.1, LOC100506869, ENSG00000280188, AL592114.3, ZBTB38, RNU6-911P, APLNR, ROBO2, H3P42, C8orf76, RNU6-519P,
CCDC150, RARB, E2F6, C5orf24, MUC3A, AL031722.1, EEF1DP4, ENSG00000279979, GNA14, LOC441239, UBL7, CCDC154
